# rbfox1

Organism: Homo sapiens
Source: Harmonizome dataset GeneRIF Biological Term Annotations
Set type: biological term
Association: gene-biological term associations from literature-supported statements describing functions of genes
Measurement: association by literature curation

RNA binding protein, fox-1 homolog (C. elegans) 1. The Fox-1 family of RNA-binding proteins is evolutionarily conserved, and regulates tissue-specific alternative splicing in metazoa. Fox-1 recognizes a (U)GCAUG stretch in regulated exons or in flanking introns. The protein binds to the C-terminus of ataxin-2 and may contribute to the restricted pathology of spinocerebellar ataxia type 2 (SCA2). Ataxin-2 is the product of the SCA2 gene which causes familial neurodegenerative diseases. Fox-1 and ataxin-2 are both localized in the trans-Golgi network. Several alternatively spliced transcript variants encoding different isoforms have been found for this gene. [provided by RefSeq, Nov 2011] (NCBI Entrez Gene Database, 54715)

Genes (2):
RBFOX1, RBFOX3
